Organism: Homo sapiens
Source: miEAA, NPInter mature

microRNAs (15):
hsa-miR-1225-3p, hsa-miR-135b-5p, hsa-miR-149-3p, hsa-miR-212-5p, hsa-miR-224-5p, hsa-miR-296-3p, hsa-miR-329-3p, hsa-miR-362-3p, hsa-miR-485-3p, hsa-miR-513c-5p, hsa-miR-544b, hsa-miR-598-3p, hsa-miR-615-3p, hsa-miR-668-3p, hsa-miR-760

microRNA set: RHOT2
